GO term: protein K11-linked deubiquitination
Species: Xenopus tropicalis
Database: Gene Ontology annotations
Description: A protein deubiquitination process in which a K11-linked ubiquitin chain, i.e. a polymer of ubiquitin formed by linkages between lysine residues at position 11 of the ubiquitin monomers, is removed from a protein.
Identifier: GO:0035871
Synonyms: protein K11-linked deubiquitinylation; protein K11-linked deubiquitylation
Parent terms: is a protein deubiquitination
Aspect: biological process
Evidence codes: ISS sequence or structural similarity

Genes annotated directly (1):
- usp30 (ubiquitin specific peptidase 30): acts upstream of or within, ISS
